Organism: Homo sapiens
Source: DisGeNET, all sources
Class: Finding

Score 0.1 to 0.3 (13):
- CHAT (choline O-acetyltransferase)
- CHRNA1 (cholinergic receptor nicotinic alpha 1 subunit)
- CHRNB1 (cholinergic receptor nicotinic beta 1 subunit)
- CHRND (cholinergic receptor nicotinic delta subunit)
- CHRNE (cholinergic receptor nicotinic epsilon subunit)
- COL13A1 (collagen type XIII alpha 1 chain)
- LRP4 (LDL receptor related protein 4)
- MUSK (muscle associated receptor tyrosine kinase)
- RAPSN (receptor associated protein of the synapse)
- SCN4A (sodium voltage-gated channel alpha subunit 4)
- AK9 (adenylate kinase 9)
- DOK7 (docking protein 7)
- AGRN (agrin)

Disease: Decreased miniature endplate potentials
UMLS: C1853952
